Natural Killer Cell Lectin-Like Receptor Binding (GO:0046703)
Homo sapiens, Enrichr library GO Molecular Function 2026

Set type: genes annotated to a Gene Ontology molecular function
Resource: http://www.geneontology.org/

Genes (12):
CLEC2A, CLEC2B, CLEC2D, HLA-E, MICA, MICB, RAET1E, RAET1G, RAET1L, ULBP1, ULBP2, ULBP3
